Organism: Homo sapiens
Source: Orphanet rare diseases and associated genes

Associated genes (1):
- GJC2 (gap junction protein gamma 2): disease-causing germline mutation(s), PMID:19056803

Disease: Autosomal recessive spastic paraplegia type 44
Autosomal recessive spastic paraplegia type 44 (SPG44) is a very rare, complex form of hereditary spastic paraplegia characterized by a late-onset, slowly progressive spastic paraplegia associated with mild ataxia and dysarthria, upper extremity involvement (i.e. loss of finger dexterity, dysmetria), and mild cognitive impairment, without the presence of nystagmus. A hypomyelinating leukodystrophy and thin corpus callosum is observed in all cases and psychomotor development is normal or near normal. SPG44 is caused by mutations in the GJC2 gene (1q41-q42) encoding the gap junction gamma-2 protein.
Identifier: ORPHA:320401
Parent terms: is a Autosomal recessive complex spastic paraplegia
